Organism: Gallus gallus
Source: Gene Ontology annotations
Aspect: biological process
Evidence codes: IBA biological aspect of ancestor

Genes annotated directly (1):
- CMPK2 (cytidine/uridine monophosphate kinase 2): involved in, IBA

GO term: dUDP biosynthetic process
The chemical reactions and pathways resulting in the formation of dUDP, deoxyuridine diphosphate (2'-deoxy-5'-uridylyl phosphate).
Identifier: GO:0006227
Synonyms: dUDP anabolism; dUDP biosynthesis; dUDP formation; dUDP synthesis
Parent terms: is a deoxyribonucleoside diphosphate biosynthetic process; is a pyrimidine deoxyribonucleoside diphosphate biosynthetic process; is a pyrimidine deoxyribonucleotide biosynthetic process; is a dUDP metabolic process
